non-canonical Wnt signaling pathway
Mus musculus, Gene Ontology annotations

A type of Wnt signaling pathway in which Wnt binding to its receptor on the surface of a target cell results in the by propagation of the molecular signals via effectors other than beta-catenin.

Identifier: GO:0035567
Synonyms: beta-catenin-independent Wnt receptor signaling pathway; non-canonical Wnt receptor signaling pathway; non-canonical Wnt receptor signalling pathway; non-canonical Wnt-activated signaling pathway
Parent terms: is a Wnt signaling pathway
Child terms with annotated genes: Wnt signaling pathway, calcium modulating pathway (4); Wnt signaling pathway, planar cell polarity pathway (27)
Aspect: biological process
Evidence codes: IBA biological aspect of ancestor; IDA direct assay; IEA electronic annotation; IGI genetic interaction; IMP mutant phenotype; ISO sequence orthology; ISS sequence or structural similarity; NAS non-traceable author statement

Genes annotated directly (20):
- Csnk1e (casein kinase 1, epsilon): involved in, IDA (occurs in dopaminergic neuron) PMID:23109420; IEA
- Wnt9b (WNT family member 9B): involved in, IEA; ISO
- Dvl3 (dishevelled segment polarity protein 3): involved in, IDA PMID:11274398; NAS (part of midbrain dopaminergic neuron differentiation) PMID:15748172; IDA PMID:17244647; IGI with Wnt5a (occurs in dopaminergic neuron) PMID:23109420; 2 more
- Vangl2 (VANGL planar cell polarity 2): acts upstream of or within, IMP PMID:19497282
- Tmem67 (transmembrane protein 67): involved in, IMP PMID:26035863; ISO
- Wnt11 (WNT family member 11): acts upstream of or within, IMP PMID:17767158
- Wnt3a (WNT family member 3A): involved in, IDA (occurs in dopaminergic neuron) PMID:17244647
- Creld2 (cysteine-rich with EGF-like domains 2): acts upstream of or within, IMP (happens during skeletal system development) PMID:32181934
- Wnt7a (WNT family member 7A): acts upstream of or within, IGI with Fzd7 PMID:19497282
- Fzd5 (frizzled class receptor 5): involved in, ISS; IBA; IEA; ISO
- Wnt5a (WNT family member 5A): acts upstream of or within, IDA (occurs in dendritic cell) PMID:23677472 | involved in, IDA (part of midbrain dopaminergic neuron differentiation) PMID:15748172; IDA (occurs in dopaminergic neuron) PMID:17244647; IMP PMID:20032469; IDA (occurs in dopaminergic neuron) PMID:21483795; 1 more
- Myoc (myocilin): involved in, ISS; IEA; ISO
- Tiam1 (T cell lymphoma invasion and metastasis 1): involved in, IGI with Wnt5a (occurs in dopaminergic neuron; part of regulation of dopaminergic neuron differentiation) PMID:23109420; ISO
- Ccdc88c (coiled-coil domain containing 88C): involved in, ISS; IEA; ISO
- Fzd6 (frizzled class receptor 6): involved in, IBA; IEA; ISO
- Fzd10 (frizzled class receptor 10): involved in, IBA; IEA; ISO
- Dvl2 (dishevelled segment polarity protein 2): involved in, IDA PMID:17244647; IDA (occurs in dopaminergic neuron) PMID:21483795; IDA (occurs in dopaminergic neuron) PMID:23109420; IEA; 1 more
- Rac1 (Rac family small GTPase 1): involved in, IGI with Wnt5a (occurs in dopaminergic neuron; occurs in midbrain; part of neuron projection morphogenesis) PMID:21483795
- Fzd7 (frizzled class receptor 7): acts upstream of or within, IGI with Wnt7a PMID:19497282 | involved in, IBA; ISO
- Wnt4 (WNT family member 4): acts upstream of or within, IDA PMID:18617424 | involved in, IEA; ISO

Genes annotated directly: involved in, IBA (11):
Frzb, Fzd1, Fzd2, Fzd3, Fzd4, Fzd8, Fzd9, Sfrp1, Sfrp2, Sfrp4, Sfrp5

Further genes annotated to more specific terms (11):
Ptk7, Dvl1, Prickle1, Celsr3, Med12, Celsr1, Ror2, Ryk, Cthrc1, Grhl3, Wnt7b
